Organism: Xenopus laevis
Source: Alliance of Genome Resources disease annotations
Evidence codes: IEA electronic annotation

Associated genes (2):
- il10.L (interleukin 10 L homeolog): marker via orthology, IEA based on IL10 (Hsa)
- il10.S (interleukin 10 S homeolog): marker via orthology, IEA based on IL10 (Hsa)

Disease: ocular tuberculosis
A tuberculosis that is located in some eye, has material basis in Mycobacterium tuberculosis, and has symptom inflamed eyes.
Identifier: DOID:0070344
Synonyms: ocular tuberculoses
Parent terms: is a tuberculosis; is a Bacterial Eye Infections
